Organism: Homo sapiens
Source: ChEA3 tissue library, upper GI
Content: genes co-expressed with the factor in samples of this tissue

Co-expressed genes (300):
ARG1 GMPR TMCC2 NCOA4 ARL4A HBM LYL1 GYPA SLC4A1 HEMGN MPP1 TENT5C ANK1 CR1L OSBP2 TRIM58 FECH OAZ1 AHSP EPB42 GLRX5 BLVRB PIM1 ALAS2 SERPINI1
RHAG MAP2K3 WDR26 R3HDM4 SLC25A37 STK17B LPIN2 BCL2L1 TESC RBM38 SELENBP1 ANKRD9 NARF SLC40A1 SPHAR KDM7A HBQ1 HMBS DDI2 CICP11 DCAF12 UCP2 ARRDC2 SLC25A39 BPGM
YPEL4 PHOSPHO1 CCNDBP1 EIF5 KRT90P RP11-1084J3.1 KRTAP5-7 SPDYE22P NRBF2P3 PCGF5 NF1P9 PPIAP31 PRDM13 EEF1DP4 E2F2 HADHAP1 C11orf21 CPEB4 SPMIP3 PIM2 PAICSP4 RP11-453D16.2 TRMT112P6 RICTOR DYRK3
ACSM4 SCN2B NDEL1 CD46P1 SLC2A1 GNGT2 TANK ABC13-47656900H15.1 BSG PLEK2 RAP1GAP DMTN CA1 TPT1P8 TMPRSS9 FRG2B HBBP1 RSAD2 AC002543.2 ADIPOR1 GATA1 RP11-32P22.1 GAPDHP76 DMRT2 RUNDC3A
UBAC1 CALCOCO1 NTAN1P3 BPIFC ANKFY1 MIMS2 MARCHF3 TSPAN32 TRPV2 DCK FLCN YBX3 HK1 ATG2B KCNT1 HMGN1P8 SESN1 PSMF1 AMY1A KCTD20 RP11-648O15.1 SEC14L1 RIOK3 CHST2 GCKR
RELB C2orf15 PELI1 CYP4X1 KLF1 MAP1LC3B CPOX DAZAP2 HRH2 HLA-DMB H3C9P RPSAP45 ALOX12P2 MAN2A2 FGFR1OP2 PNP GPR146 TRIM60P18 HPS1 SEMA4D GGNBP1 SLC20A1 HPCAL1 UTP15 C6orf118
NDST2 CTD-3006G17.2 CISD2 NLRC4 CHST11 NATD1 MXI1 SLC22A4 NAP1L6P UBE2H MPND RP11-252A24.2 RIPOR3 MYL4 HBB USP9YP4 MTUS2 TPRG1L FAM217A GYPC ISG20 RPL17P25 TRAPPC13 FAM78A HLA-DPB1
ATP13A5 SIAH2 POLR3A CYP26A1 GYPB FBXO9 ATG4A COG2 SYVN1 SLC18A1 RP11-266L9.1 VWC2 MYO18A CCRL2 GUK1 TTC21B RPS3AP30 FTL PARVG PRKCB NMNAT1P1 SPNS3 NPM1P51 TRAK2 KCNJ10
RP11-122G18.9 HSPD1P10 RP11-326E7.1 HBD PPOX SETP11 HLA-DRB4 CCNB3P1 RP11-93K22.1 RP11-428L21.2 CA2 HLA-DRB3 ARHGAP31 SLC2A3 RP11-129H15.4 DCUN1D1 TMX3 SKP1P1 GID8 AMY1B SUB1P1 CREBRF FZR1 ST6GALNAC4 OR7E106P
RP5-836E8.1 CLEC10A RP11-680G24.4 RP11-2G17.1 PDSS1P1 C10orf95 ACSM2B ISCU RAB2B UBB QRFP CEACAM4 PTPRC USP8P1 PSME4 HLA-DQB1 PLPPR4 C19orf84 HLA-DPA1 TPT1 CD200R1 CSF2RA MAN1A1 DDX60L NIPA2
ANKRD26P1 NCF1C GFUS ETS2 RARRES1 BMS1P16 PPP1R26P1 ANKRD55 RP11-195F19.5 XXBAC-B562F10.12 TACR2 TMEM240 TMEM14B SMAP2 PLIN5 USP32 H2BC11 RP11-554L12.2 RP11-10L12.2 EVI2A SAMD10 NADK MAP4K3 MORC3 KLHL10
RPL14P5 PAQR3 IL18R1 GS1-44D20.1 PPIHP1 TRH CCR2 KEL SLC25A5P2 LILRB3 XPO7 OR5C1 SMIM1 RP11-568G11.4 CTD-2647E9.1 RP11-447H19.3 NFE2 RP11-395C3.1 BRD7P4 RP11-719K4.3 C9orf78 MYH13 MTCO1P14 UBFD1 NF1P12

Transcription factor: ZNF746 (zinc finger protein 746)
